Transcription factor: TFDP3 (transcription factor Dp family member 3)
Species: Homo sapiens
Database: ChEA3, ARCHS4 co-expression library
Content: the 300 genes whose expression follows the factor's most closely across public RNA-seq samples

Co-expressed genes (300):
ZNF833P, E2F6P2, ZNF28, PRSS50, TSPY7P, FMR1NB, SSX2B, EIF4A2P2, MAGEB16, TSPY2, SUPT20HL2, HSF5, DCAF4L2, CNOT1, TSPY6P, SSX3, RBM46, CT45A6, SSX2, IGLJCOR18, OR5L1, CT45A5, ESX1, GPR156, CT45A1,
PAGE2B, GAGE12J, TEX15, TSPYL6, DLD, RNF17, PPP4R3C, HSPA8P17, TOPAZ1, GAGE12H, STK31, MAGEC2, MAGEB2, ARIH2P1, FOXO1B, KRT18P18, CYP1D1P, ANKRD31, CT45A3, DMRTB1, SMC1B, CDKL4, HERC5, CT45A10, MORC1,
DDX4, GAGE2A, PXT1, TKTL1, OR56B4, NDST2, ORC3, PRR23B, SMC6, HORMAD1, ZNF442, ANHX, DAZL, NAA11, VCY, VCY1B, WDR47, DAZ3, GKAP1, WDR87, ADAD1, TATDN2P1, BEND4, NMBR, OR1A1,
TDRD6, RBMY1A1, RPL23AP54, SNX33P1, KIFAP3, ZNF626, CDK13, POTEB2, GAGE12E, TSPY1, DESI2, DMRT3, DSCR8, AURKC, PIWIL2, PASD1, DEFT1P, TDRD15, SPMIP9, OR1L6, CSNK1A1P1, FKBP6, TSPYL5, WBP1LP10, SPATA19,
TPTE, SLC25A3P1, DMRTC2, NAE1, DMRT1, CT47A10, CT47A2, CT47A3, CT47A4, CT47A5, CT47A8, CT47A9, TSPY10, TSPY4, LY6L, ANKRD62, USP31, RBMY2EP, SRP72P1, KRT17P4, SMC3, RBMY1B, OR1L4, ZNF518A, CTCFL,
FAM9B, NBPF21P, DAZ1, NF1P1, RBMY1E, PAGE2, DDX43, CT47A11, POTEB, ARHGEF26, CT47A1, OBI1, SAGE1, RERGL, PIWIL4, CCDC73, PSMA8, EPB41L5, MAGEB18, NF1P8, TKTL2, NANOS2, ERICH5, STAMBP, SLC25A31,
SYCE1, TCFL5, GPBP1, POTED, OR11J5P, HERC2P3, ZCWPW1, DDX11L16, KRT38, SUPT20H, TTC21B, TENT5D, YWHAEP1, DNAJC19P6, ARMC1, FBXO47, RTP3, WBP1LP12, GAGE10, RBMY2KP, RBMY1D, VN1R8P, CYP7A1, RAB41, DNAJB3P,
MAEL, MAGEB1, TUBA3D, TEX11, PDSS2, OR4F1P, ADAM3A, KRT18P48, SLC2A13P1, WBP1LP8, ALDH9A1, ALOXE3, DCAF4L1, KATNA1, HTR3D, VCX3A, TDRD1, SGCG, CT45A7, MTX2, QRICH1, OR4K8P, E2F6P1, DCAF12L1, COX8C,
ZNF679, GAGE12C, GAGE12D, CNN2P3, ACTRT2, TPTE2, TEX101, NF1P9, E2F6, ABCD3, VN1R37P, KDM1B, RBMY3AP, ZNF479, GAS2L1P2, RBMY1A3P, TP53TG3F, HDGFL1, ZNF72BP, CGB2, SSX4, SSX4B, SLC9B1P2, DPEP3, MTBP,
BNC1, NXF2, BCRP2, MAGEB6, ELAVL2, VCX, TDRD9, HENMT1, FAM163A, ZNF548, OR11H3P, ZNF675, CALN1, ZNF280B, TSPY13P, DDI2, TRAPPC8, LUZP4, KNL1, SSX9P, SRP72P2, SBNO1, VCX2, ABCB10P1, RHOXF1,
MAJIN, SEPTIN14P21, NBEAP1, MSH4, POTEE, MTND2P3, SSX1, TUBA3E, TDRD5, ABCA17P, RBMXL1, MYO5BP2, FANCE, STRBP, GMNC, ANKRD18DP, SLC9B1P4, RAD17, ANKRD62P1, RPL10L, TARS2P1, CLOCK, ASZ1, NF1P2, BRCA2,
GAGE2E, EMC2, GUSBP10, NXF2B, DDX25, ZFP2, VCX3B, GFRA3, WDR48, SKP1, LRIF1, DRG1, ESPNP, PAGE5, WASHC4, GAGE1, NUFIP1, SLC10A1, NFS1, ZNF98, ZBTB43, PTPN12, CCER1, EEIG2, WBP1LP5
